Organism: Homo sapiens
Source: Probes & Drugs

Targets (7):
- FBXO3 (F-box protein 3): biochemical pActivity 4.75
- FFP: biochemical pActivity 4.65
- KMT2A (lysine methyltransferase 2A): biochemical pActivity 4.45
- MAPT (microtubule associated protein tau): biochemical pActivity 4.75
- MEN1 (menin 1): biochemical pActivity 4.45
- POLB (DNA polymerase beta): biochemical pActivity 4.55
- TGR: biochemical pActivity 4.3

Compound: WAY-337227
